Organism: Homo sapiens
Source: DSigDB
Evidence: PubChem bioassay activity

Targets (1):
- NFE2L2 (NFE2 like bZIP transcription factor 2): Ratio Potency (uM) 21.13 uM

Compound: cefadroxil
